GO term: late endosome
Species: Saccharomyces cerevisiae S288C
Database: Gene Ontology annotations
Description: A prelysosomal endocytic organelle differentiated from early endosomes by lower lumenal pH and different protein composition. Late endosomes are more spherical than early endosomes and are mostly juxtanuclear, being concentrated near the microtubule organizing center.
Identifier: GO:0005770
Synonyms: prevacuolar compartment
Parent terms: is a endosome
Child terms with annotated genes: multivesicular body (12); late endosome membrane (20); Mon1-Ccz1 complex (2)
Aspect: cellular component
Evidence codes: EXP inferred from experiment; IBA biological aspect of ancestor; IDA direct assay; IEA electronic annotation; IMP mutant phenotype

Genes annotated directly (31):
- ALY1 (Aly1p): located in, IDA PMID:20739461
- ALY2 (Aly2p): located in, IDA PMID:20739461
- AST1 (Ast1p): located in, IDA PMID:11739806
- ATX2 (Mn(2+) transporter ATX2): located in, IDA PMID:25713143
- BPH1 (Bph1p): is active in, IDA PMID:35343566
- BTN2 (Btn2p): located in, IDA PMID:17101785; IEA
- CCZ1 (Ccz1p): located in, IDA PMID:11069774
- DID2 (Did2p): located in, IDA PMID:11029042
- GTR1 (Rag GTPase GTR1): located in, IDA PMID:16732272
- GTR2 (Gtr2p): located in, IDA PMID:16732272
- GYP7 (GTPase-activating protein GYP7): is active in, IDA PMID:38536036
- LTV1 (ribosome biogenesis protein LTV1): located in, IDA PMID:16732272
- MEH1 (Meh1p): located in, IDA PMID:16732272
- MRL1 (Mrl1p): is active in, IBA | located in, IDA PMID:11470415
- MSB3 (Rab GTPase-activating protein MSB3): located in, IDA PMID:22593206
- NEO1 (aminophospholipid-translocating P4-type ATPase NEO1): located in, IDA PMID:30981741
- NHX1 (bifunctional K:H/Na:H antiporter NHX1): is active in, IBA | located in, IDA PMID:20709757; IDA PMID:22210050; IDA PMID:9694857
- PIB1 (phosphatidylinositol-3-phosphate-binding ubiquitin-protein ligase): located in, IDA PMID:11526110
- SEC7 (Arf family guanine nucleotide exchange factor SEC7): located in, IDA PMID:12006663
- SLM4 (Slm4p): located in, IDA PMID:16732272
- SMF2 (divalent metal ion transporter SMF2): located in, IDA PMID:25713143
- STV1 (H(+)-transporting V0 sector ATPase subunit a): located in, IDA PMID:11592965
- TDA3 (Tda3p): is active in, IBA | located in, IDA PMID:21441304; IEA
- VPS1 (dynamin-like GTPase VPS1): located in, IDA PMID:23385815
- VPS13 (membrane morphogenesis protein VPS13): located in, IDA PMID:32690699
- VPS21 (Rab family GTPase VPS21): is active in, IBA | located in, IMP PMID:11872141
- VPS55 (Vps55p): located in, IDA PMID:12006663
- VPS8 (CORVET complex membrane-binding subunit VPS8): is active in, IBA | located in, IDA PMID:19828734
- YPT52 (Rab family GTPase YPT52): is active in, IBA | located in, IMP PMID:11872141
- YPT53 (Rab family GTPase YPT53): is active in, IBA | located in, IMP PMID:11872141
- YPT7 (Rab family GTPase YPT7): is active in, IBA | located in, EXP PMID:21062894; IEA

Genes annotated directly: is active in, IBA (5):
- VPS15 (ubiquitin-binding serine/threonine protein kinase VPS15)
- VPS35 (retromer subunit VPS35)
- VPS41 (Vps41p)
- YHC3 (amino acid transporter YHC3)
- YPT10 (Rab family GTPase YPT10)

Complexes and other annotated entities (1):
- GSE complex: located in, IDA PMID:16732272

Further genes annotated to more specific terms (20):
CDC50, DID4, VTA1, SNA3, GAP1, VPS28, DOA4, VPS36, VPS24, ANY1, LCB4, VPS20, ATG15, VPS60, SRN2, SNF7, MON1, STP22, TLG1, MVB12
